mitotic intra-S DNA damage checkpoint signaling
Candida parapsilosis CDC317, Gene Ontology annotations

A mitotic cell cycle checkpoint that slows DNA synthesis in response to DNA damage by the prevention of new origin firing and the stabilization of slow replication fork progression.

Identifier: GO:0031573
Synonyms: intra-S DNA damage checkpoint; mitotic intra-S DNA damage checkpoint; signal transduction involved in intra-S DNA damage checkpoint
Parent terms: is a mitotic DNA damage checkpoint signaling
Aspect: biological process
Evidence codes: IEA electronic annotation

Genes annotated directly: acts upstream of or within, IEA (8):
- CDC28 (cyclin-dependent serine/threonine-protein kinase)
- CDC45 (DNA replication initiation factor)
- CDC7 (serine/threonine protein kinase)
- CPAR2_603660 (uncharacterized protein)
- MEC1 (protein kinase)
- MRE11 (MRX complex nuclease subunit)
- RAD50 (MRX complex DNA-binding subunit)
- RAD53 (serine/threonine/tyrosine protein kinase)
